# insulin-responsive compartment (GO:0032593)

Organism: Mus musculus
Source: miEAA, GO Annotations indirect mature

microRNAs (31):
- mmu-miR-804
- mmu-miR-758-3p
- mmu-miR-185-5p
- mmu-miR-741-3p
- mmu-miR-882
- mmu-miR-181a-5p
- mmu-miR-301b-3p
- mmu-miR-327
- mmu-miR-298-5p
- mmu-miR-9-5p
- mmu-miR-29a-3p
- mmu-miR-26a-5p
- mmu-miR-340-5p
- mmu-miR-19b-3p
- mmu-miR-10b-5p
- mmu-miR-3089-5p
- mmu-miR-339-5p
- mmu-miR-10a-5p
- mmu-miR-5125
- mmu-miR-876-5p
- mmu-miR-3110-5p
- mmu-miR-665-3p
- mmu-miR-3471
- mmu-miR-324-3p
- mmu-miR-709
- mmu-miR-706
- mmu-miR-15a-5p
- mmu-miR-1195
- mmu-miR-362-5p
- mmu-miR-3473a
- mmu-miR-136-5p
